secondary metabolic process
Dictyostelium discoideum, Gene Ontology annotations

The chemical reactions and pathways resulting in many of the chemical changes of compounds that are not necessarily required for growth and maintenance of cells, and are often unique to a taxon. In multicellular organisms secondary metabolism is generally carried out in specific cell types, and may be useful for the organism as a whole. In unicellular organisms, secondary metabolism is often used for the production of antibiotics or for the utilization and acquisition of unusual nutrients.

Identifier: GO:0019748
Synonyms: secondary metabolism; secondary metabolite metabolic process; secondary metabolite metabolism
Parent terms: is a metabolic process
Child terms with annotated genes: siderophore metabolic process (3); polyketide metabolic process (2); secondary metabolite biosynthetic process (8)
Aspect: biological process
Evidence codes: IBA biological aspect of ancestor

Genes annotated directly (1):
- acmsd (aminocarboxymuconate-semialdehyde decarboxylase): involved in, IBA

Further genes annotated to more specific terms (8):
DDB_G0287713 DDB_G0287389 stlA DDB_G0294004 stlB DDB_G0291071 DDB_G0286363 DDB_G0286821
